# protein import into peroxisome matrix, docking

Organism: Schizosaccharomyces pombe
Source: Gene Ontology annotations
Aspect: biological process
Evidence codes: IBA biological aspect of ancestor; IEA electronic annotation

The process in which a complex formed of a peroxisome targeting sequence (PTS) receptor bound to a PTS-bearing protein docks with translocation machinery in the peroxisomal membrane.

Genes annotated directly (3):
- pex5 (peroxisomal targeting signal receptor Pex5): involved in, IBA
- pex13 (peroxin 13): involved in, IEA; IBA
- pex14 (protein Pex14): involved in, IEA; IBA

Identifier: GO:0016560
Synonyms: peroxisome matrix protein import, docking; protein docking during peroxisome matrix protein import; protein docking during protein import into peroxisome matrix; protein docking during protein transport into peroxisome matrix; protein transport into peroxisome matrix, docking
Parent terms: is a intracellular protein localization; part of protein import into peroxisome matrix
